GO term: trans-synaptic signaling by BDNF, modulating synaptic transmission
Species: Sus scrofa
Database: Gene Ontology annotations
Description: Cell-cell signaling between presynapse and postsynapse, via the vesicular release and reception of brain derived neurotrophic factor (BDNF), that modulates the synaptic transmission properties of the synapse.
Identifier: GO:0099183
Parent terms: is a trans-synaptic signaling by BDNF; is a trans-synaptic signaling, modulating synaptic transmission
Aspect: biological process
Evidence codes: IEA electronic annotation

Genes annotated directly (2):
- NTRK2 (neurotrophic receptor tyrosine kinase 2): involved in, IEA
- PLAT (plasminogen activator, tissue type): involved in, IEA
